GO term: glycolipid transfer activity
Species: Rattus norvegicus
Database: Gene Ontology annotations
Description: Removes a glycolipid from a membrane or a monolayer lipid particle, transports it through the aqueous phase while protected in a hydrophobic pocket, and brings it to an acceptor membrane or lipid particle. A glycolipid is a compound usually containing 1-4 linked monosaccharide residues joined by a glycosyl linkage to a lipid.
Identifier: GO:0017089
Synonyms: glycolipid carrier activity
Parent terms: is a lipid transfer activity
Child terms with annotated genes: cerebroside transfer activity (2)
Aspect: molecular function
Evidence codes: IEA electronic annotation; ISO sequence orthology; ISS sequence or structural similarity

Genes annotated directly (2):
- Gltp (glycolipid transfer protein): enables, ISS; IEA; ISO
- Plekha8 (pleckstrin homology domain containing A8): enables, ISS; IEA; ISO

Further genes annotated to more specific terms (1):
- Pltp (phospholipid transfer protein)
